GO term: coumarin metabolic process
Species: Homo sapiens
Database: Gene Ontology annotations
Description: The chemical reactions and pathways involving coumarins, compounds derived from the phenylacrylic skeleton of cinnamic acids.
Identifier: GO:0009804
Synonyms: coumarin metabolism
Parent terms: is a phenylpropanoid metabolic process
Child terms with annotated genes: coumarin catabolic process (1)
Aspect: biological process
Evidence codes: IBA biological aspect of ancestor; IC inferred by curator; IDA direct assay; IEA electronic annotation; TAS traceable author statement

Genes annotated directly (7):
- CYP1A1 (cytochrome P450 family 1 subfamily A member 1): involved in, IEA
- CYP2A13 (cytochrome P450 family 2 subfamily A member 13): involved in, TAS; IBA
- CYP2A6 (cytochrome P450 family 2 subfamily A member 6): involved in, IDA PMID:19651758; TAS; IBA
- CYP2A7 (cytochrome P450 family 2 subfamily A member 7): involved in, IBA
- CYP2D6 (cytochrome P450 family 2 subfamily D member 6 (gene/pseudogene)): involved in, IDA PMID:19438707
- UGT1A7 (UDP glucuronosyltransferase family 1 member A7): involved in, IC PMID:19996319
- UGT1A8 (UDP glucuronosyltransferase family 1 member A8): involved in, IC PMID:19996319
